Gene group: Isocitrate dehydrogenase complex (IDH-UC)
Species: Drosophila melanogaster
Database: FlyBase gene groups
Identifier: FBgg0001995

Members (3):
- Idh3b (Isocitrate dehydrogenase 3b)
- Idh3a (Isocitrate dehydrogenase 3a)
- Idh3g (Isocitrate dehydrogenase (NAD(+)) 3 non-catalytic subunit gamma)
